Organism: Xenopus tropicalis
Source: Alliance of Genome Resources disease annotations
Evidence codes: IEA electronic annotation

Associated genes (1):
- cacna1a (calcium channel, voltage-dependent, P/Q type, alpha 1A subunit): implicated via orthology, IEA based on CACNA1A (Hsa), Cacna1a (Mmu)

Disease: episodic ataxia type 2
An episodic ataxia that is characterized by periodic ataxia and nystagmus, and has material basis in autosomal dominant inheritance of mutation in the calcium channel gene CACNA1A.
Identifier: DOID:0050990
Synonyms: acetazolamide-responsive episodic ataxia syndrome; Acetazolamide-Responsive Hereditary Paroxysmal Cerebellar Ataxia; APCA; Ataxia, Familial Paroxysmal; CAPA; Cerebellar ataxia, paroxysmal, Acetazolamide-responsive
Parent terms: is a episodic ataxia; is a pathologic nystagmus
